Organism: Drosophila melanogaster
Source: FlyEnrichr library GO Biological Process GeneRIF
Set type: genes linked to the term through PubMed papers that mention both

Genes (10):
Dll, AstA, dpp, Scr, ey, 192347, wg, Dh31, en, Capa

Gene list: regulation of embryonic development (GO:0045995)
